Increased Circulating Adiponectin Level MP:0030969
Mus musculus, Enrichr library MGI Mammalian Phenotype Level 4 2024

Set type: genes associated with a phenotype
Resource: http://www.informatics.jax.org/

Genes (17):
Crebbp, Cideb, Adipor2, Adipoq, Dok1, Akt1, Ccdc92, Lrp6, Pparg, Akr1b10, Ghr, Cdh13, Zeb1, Lmna, Brd2, Pde3b, Mark3
